# Cousin Syndrome

Organism: Homo sapiens
Source: Rat Genome Database disease ontology annotations
Evidence codes: EXP inferred from experiment; IAGP association of genotype and phenotype

Genes annotated directly (1):
- TBX15 (T-box transcription factor 15): EXP from CTD PMID:19068278; IAGP from ClinVar; IAGP from OMIM; 2 more

Identifier: DOID:9004239
Synonyms: Craniofacial Dysmorphism, Hypoplasia of Scapula and Pelvis, and Short Stature; Pelvic shoulder dysplasia; PELVISCAPULAR DYSPLASIA; TBX15-RELATED DISORDER
Parent terms: is a dysostosis; is a syndrome; is a Growth Disorders; is a Craniofacial Abnormalities
